Gene list: sec16a
Species: Homo sapiens
Database: Harmonizome dataset GeneRIF Biological Term Annotations
Description: SEC16 homolog A (S. cerevisiae). This gene encodes a protein that forms part of the Sec16 complex. This protein has a role in protein transport from the endoplasmic reticulum (ER) to the Golgi and mediates COPII vesicle formation at the transitional ER. Alternative splicing results in multiple transcript variants that encode different protein isoforms. [provided by RefSeq, Feb 2013] (NCBI Entrez Gene Database, 9919)
Set type: biological term
Association: gene-biological term associations from literature-supported statements describing functions of genes
Measurement: association by literature curation

Genes (4):
- LRRK2 (leucine rich repeat kinase 2)
- PEX16 (peroxisomal biogenesis factor 16)
- SEC16A (SEC16 homolog A, endoplasmic reticulum export factor)
- SEC16B (SEC16 homolog B, endoplasmic reticulum export factor)
